Disease: Coagulation Protein Disorders
Species: Rattus norvegicus
Database: Rat Genome Database disease ontology annotations
Description: Hemorrhagic and thrombotic disorders resulting from abnormalities or deficiencies of coagulation proteins.
Identifier: DOID:9004931
Synonyms: blood coagulation factor deficiencies; coagulation protein disease; Coagulation Protein Disorder; Coagulation Protein Disorders; coagulation proteins disorder
Parent terms: is a blood coagulation disease
Child terms with annotated genes: thrombophilia due to activated protein C resistance (4); combined deficiency of vitamin K-dependent clotting factors 2 (1); factor VIII deficiency (25); hemophilia B (3); von Willebrand's disease (10); factor XIII deficiency (3); factor VII deficiency (2); factor V deficiency (5); factor X deficiency (1); factor XI deficiency (1); factor XII deficiency (1); prothrombin deficiency (6); congenital afibrinogenemia (5); Congenital Plasminogen Deficiency (1); Pseudoxanthoma Elasticum-Like Disorder with Multiple Coagulation Factor Deficiency (1)
Evidence codes: ISO sequence orthology

Genes annotated directly (1):
- Ggcx (gamma-glutamyl carboxylase): ISO PMID:9845520

Further genes annotated to more specific terms (50):
F2, Plau, Vwf<em1Mcwi>, Atp6ap1, F3, Tubb1, F8m1Ycb, Pros1, Fgb, Plg, F13b, Ifng, F12, RT1-Ba, Cd40lg, Il10, Abcb11, Itga2b, F7, F9, F8em1Sage, Fgg, Itga2, Mcfd2, Acvrl1,
F5, Fga, Proc, Tfpi, Tgfb1, Mthfr, Cfp, Cfb, F10, C3, Hmox1, Gp1ba, F11, Cfi, F8, Plat, Cdh15, Pwwp3b, Vwf, Vkorc1, Lman1, F13a1, C5, F8<em1Mcwi>, Fcgr2a
